Structure: M.dlaa
Species: Caenorhabditis elegans
Database: WormBase anatomy annotations
Description: Post-embryonic cell of pedigree M.dlaa.
Identifier: WBbt:0007163
Parent terms: is a post-embryonic cell; is a body wall muscle cell from M lineage; is a DML muscle

Genes expressed here (2):
- fozi-1 (Formin-homology and zinc finger domains protein 1): WBPaper00028855
- hlh-8 (Twist-related protein): WBPaper00003174
